Transcription factor: ZNF84 (zinc finger protein 84)
Species: Homo sapiens
Database: ChEA3 tissue library, circulatory
Content: genes co-expressed with the factor in samples of this tissue

Co-expressed genes (300):
TASOR, ZNF140, ZNF189, SF3B1, BLTP1, PCM1, CLK4, VPS54, ZNF510, CPLANE1, BAZ2B, SOS2, ZNF12, ZNF638, ZC3H11A, DMTF1, ARID2, SENP6, DMXL1, KDM3A, TTC21B, NPHP3, ZMYM2, PRR14L, MLH3,
PTPN4, ZNF776, ARFGEF1, FER, ZNF24, ZNF248, CHD9, PPIP5K2, PHF3, SLF2, ZNF33B, PPP4R3B, KLF12, ZNF678, ZNF292, CREB1, ZZZ3, ANKRD26, ZNF280D, FBXL3, ATAD2B, SETX, USP34, VPS13C, WDR19,
RUFY3, RIF1, MON2, DICER1, RBAK, ZNF83, ERCC6L2, ZMYM6, SMAD4, ZNF514, DENND4C, ERBIN, LRIG2, UBR2, TAOK1, CCDC14, AKAP9, AGO4, CRYBG3, SMAD2, PRKD3, REV1, PPP1R12A, PTAR1, VPS13B,
MYO9A, USP33, WDR89, FNTA, MED13, ZNF518A, ZFP14, CREBZF, TTC14, ZNF160, ZNF75D, ZNF449, MAPK8, ZNF224, DOP1A, LTN1, RC3H2, ODF2L, GPATCH2L, VCPIP1, FBXL4, CCDC90B, ABCA5, SP3, XRN1,
SEPSECS, TOGARAM1, PJA2, ZNF354C, NBEAL1, CACUL1, SREK1, AGTPBP1, CEP295, SH3YL1, DDX17, CNTLN, CTD-2245F17.3, CDK13, ZFYVE16, KANSL1L, ZDHHC17, KDM5A, ZBTB1, ZBTB44, AKT3, ZNF283, CEP350, DDHD2, SHPRH,
THUMPD1, FRYL, WHAMMP2, BRWD1, ESCO1, ZNF33A, ZNF451, RP11-75A9.3, PHF20L1, TRAPPC8, ZNF700, PIK3CA, ALMS1, CASD1, RANBP17, EFCAB13, ZNF780B, GOLGB1, HECTD2, CEP162, ZNF605, MIB1, MCPH1, TOP2B, UBN2,
GOLGA8J, OTUD4P1, TRIP11, ZNF470, ZNF254, BDP1, ZNF426, CCNT2, VPS13A, ZFP30, ARL5A, RNF169, ITSN2, NIN, RANBP2, SPG11, TBCK, S100PBP, TIA1, ZNF441, TBL1XR1, ZBED6, ARHGEF6, ZNF808, SBF2,
ZBTB37, TPR, ZNF615, ZC3H14, SMAD5, RHOT1, APPBP2, UBR5, TRIM33, ANKRD36B, ZNF704, KIF27, STAG1, USP9X, CEP57, RP11-1023L17.1, APPL1, SPEF2, ANAPC4, PHIP, PCCA, RFX3, OXR1, PHF14, HMBOX1,
OGT, GOLGA8N, DYRK1A, ZYG11B, DST, DNAJB14, CBR4, ZNF37A, STX7, ANKRD36C, WDFY3, ELF2, CCDC144BP, USP24, TRDMT1, N4BP2, FAM135A, ZDBF2, TDRD3, CBX3P3, PLEKHA1, PDZD9, RNF217, HAPSTR1, PGBD2,
APC, ZDHHC21, BMP2K, ZNF644, RAPGEF6, ANKRD36, MBD5, ZNF252P, ZNF780A, LNPEP, JAK2, EDRF1, ZNF606, AHSA2P, ZSCAN30, MACF1, ANGEL2, ZNF148, ZNF639, CLASP1, CLOCK, POLI, KMT5B, UHRF2, PDS5A,
RABEP1, RSRP1, CASP8AP2, ZNF233, KIAA0825, BIRC6, C2CD5, ZNF619, SNX13, ZFP62, LYST, CCDC171, PTEN, CAPN7, CGGBP1, RP11-160A9.3, KLHL7, RBM41, AGGF1, SLC60A2, MLLT10, NCBP3, BTAF1, RP11-311B14.1, KMT2C,
CENPC, TRAPPC11, MKLN1, PEX1, ZNF782, ZNF225, SWT1, ZNF670-ZNF695, CEP112, POLR1HASP, RP11-289A15.1, USP37, CEP85L, WDR5B, ANKRD10, KIDINS220, TAF1, DCP2, RBM39, MORC3, ZNF555, ICE2, MTND2P2, RP11-406H23.5, RMP64
